microRNA set: 18230126
Species: Homo sapiens
Database: miEAA, miRBase Pubmed precursor

microRNAs (14):
- hsa-mir-127
- hsa-mir-423
- hsa-mir-188
- hsa-mir-1322
- hsa-mir-1323
- hsa-mir-28
- hsa-mir-106b
- hsa-mir-214
- hsa-mir-490
- hsa-mir-1321
- hsa-mir-342
- hsa-mir-1197
- hsa-mir-1324
- hsa-mir-361
